Gene set: CD4-positive, Alpha-Beta Cytotoxic T cell - Thoracic Thymus
Species: Homo sapiens
Database: Enrichr library HuBMAP ASCTplusB augmented 2022
Set type: marker genes of a cell type
Resource: https://hubmapconsortium.github.io/ccf-asct-reporter/

Genes (107):
- ADAMTS7P1 (ADAMTS7 pseudogene 1)
- AGMAT (agmatinase (putative))
- AOAH (acyloxyacyl hydrolase)
- ARID5B (AT-rich interaction domain 5B)
- BIRC3 (baculoviral IAP repeat containing 3)
- BST2 (bone marrow stromal cell antigen 2)
- C1orf162 (chromosome 1 open reading frame 162)
- CCR12P (C-C motif chemokine receptor 12, pseudogene)
- CD200R1 (CD200 receptor 1)
- CD74 (CD74 molecule)
- CD79B (CD79b molecule)
- CD83 (CD83 molecule)
- CEACAM1 (CEA cell adhesion molecule 1)
- CKLF (chemokine like factor)
- CLDN1 (claudin 1)
- CRTAM (cytotoxic and regulatory T cell molecule)
- CST7 (cystatin F)
- CTSS (cathepsin S)
- DTHD1 (death domain containing 1)
- DUSP4 (dual specificity phosphatase 4)
- FCRL3 (Fc receptor like 3)
- FGFBP2 (fibroblast growth factor binding protein 2)
- GIMAP4 (GTPase, IMAP family member 4)
- GNG4 (G protein subunit gamma 4)
- GPR15 (G protein-coupled receptor 15)
- GPR171 (G protein-coupled receptor 171)
- GPR18 (G protein-coupled receptor 18)
- GPR183 (G protein-coupled receptor 183)
- GZMA (granzyme A)
- GZMK (granzyme K)
- GZMM (granzyme M)
- HAPLN3 (hyaluronan and proteoglycan link protein 3)
- HAVCR2 (hepatitis A virus cellular receptor 2)
- HERC5 (HECT and RLD domain containing E3 ubiquitin protein ligase 5)
- HLA-DOA (major histocompatibility complex, class II, DO alpha)
- HLA-DQA1 (major histocompatibility complex, class II, DQ alpha 1)
- HOOK3 (hook microtubule tethering protein 3)
- HOPX (HOP homeobox)
- HSH2D (hematopoietic SH2 domain containing)
- HVCN1 (hydrogen voltage gated channel 1)
- IER2 (immediate early response 2)
- IFI6 (interferon alpha inducible protein 6)
- IFIT1 (interferon induced protein with tetratricopeptide repeats 1)
- IGFLR1 (IGF like family receptor 1)
- IL10 (interleukin 10)
- IL12RB1 (interleukin 12 receptor subunit beta 1)
- IL18RAP (interleukin 18 receptor accessory protein)
- IL2RB (interleukin 2 receptor subunit beta)
- IL32 (interleukin 32)
- IL4R (interleukin 4 receptor)
- IRF7 (interferon regulatory factor 7)
- ISG15 (ISG15 ubiquitin like modifier)
- JAML (junction adhesion molecule like)
- KDM4C (lysine demethylase 4C)
- KLRB1 (killer cell lectin like receptor B1)
- KLRC2 (killer cell lectin like receptor C2)
- KLRC3 (killer cell lectin like receptor C3)
- KRT2 (keratin 2)
- KRT73 (keratin 73)
- LAG3 (lymphocyte activating 3)
- LAYN (layilin)
- LY9 (lymphocyte antigen 9)
- LYPD3 (LY6/PLAUR domain containing 3)
- MAOB (monoamine oxidase B)
- MEI1 (meiotic double-stranded break formation protein 1)
- MPZL2 (myelin protein zero like 2)
- NCF1 (neutrophil cytosolic factor 1)
- NELL2 (neural EGFL like 2)
- NKG7 (natural killer cell granule protein 7)
- OLFM2 (olfactomedin 2)
- PGLYRP2 (peptidoglycan recognition protein 2)
- PLEKHB1 (pleckstrin homology domain containing B1)
- PRDM1 (PR/SET domain 1)
- PTAFR (platelet activating factor receptor)
- PTGDR (prostaglandin D2 receptor)
- RASGRP3 (RAS guanyl releasing protein 3)
- RGS1 (regulator of G protein signaling 1)
- RIGI (RNA sensor RIG-I)
- RNF144B (ring finger protein 144B)
- RNF19A (ring finger protein 19A, RBR E3 ubiquitin protein ligase)
- RP11-277P12.6
- S100B (S100 calcium binding protein B)
- SECISBP2L (SECIS binding protein 2 like)
- SIRPG (signal regulatory protein gamma)
- SOX8 (SRY-box transcription factor 8)
- SP140 (SP140 nuclear body protein)
- STAT1 (signal transducer and activator of transcription 1)
- STX12 (syntaxin 12)
- TBXA2R (thromboxane A2 receptor)
- TIGIT (T cell immunoreceptor with Ig and ITIM domains)
- TKTL1 (transketolase like 1)
- TLR1 (toll like receptor 1)
- TNFRSF9 (TNF receptor superfamily member 9)
- TNFSF10 (TNF superfamily member 10)
- TPK1 (thiamin pyrophosphokinase 1)
- TPRG1 (tumor protein p63 regulated 1)
- TVP23A (trans-golgi network vesicle protein 23 homolog A)
- UNC45B (unc-45 myosin chaperone B)
- USP18 (ubiquitin specific peptidase 18)
- VNN2 (vanin 2)
- VSIG4 (V-set and immunoglobulin domain containing 4)
- WNT1 (Wnt family member 1)
- XCL1 (X-C motif chemokine ligand 1)
- XCL2 (X-C motif chemokine ligand 2)
- ZBTB24 (zinc finger and BTB domain containing 24)
- ZNF683 (zinc finger protein 683)
- ZNF791 (zinc finger protein 791)
